# peptidyl-serine dephosphorylation

Organism: Homo sapiens
Source: Harmonizome dataset GO Biological Process Annotations 2023
Set type: biological process
Association: gene-biological process associations from curated gene annotations
Measurement: association by literature curation

The removal of phosphoric residues from peptidyl-O-phospho-L-serine to form peptidyl-serine. (Gene Ontology, GO_0070262)

Genes (10):
- DUSP1 (dual specificity phosphatase 1)
- NCK1 (NCK adaptor protein 1)
- PPM1F (protein phosphatase, Mg2+/Mn2+ dependent 1F)
- PPP1CA (protein phosphatase 1 catalytic subunit alpha)
- PPP1R15B (protein phosphatase 1 regulatory subunit 15B)
- PPP2CA (protein phosphatase 2 catalytic subunit alpha)
- PPP2CB (protein phosphatase 2 catalytic subunit beta)
- PPP3CA (protein phosphatase 3 catalytic subunit alpha)
- PPP5C (protein phosphatase 5 catalytic subunit)
- PPTC7 (protein phosphatase targeting COQ7)

Link: http://amigo.geneontology.org/amigo/term/GO_0070262
